Organism: Homo sapiens
Source: Probes & Drugs

Targets (8):
- M1AAP: biochemical pActivity 4.35
- IMPA1 (inositol monophosphatase 1): biochemical pActivity 4.7
- GLA (galactosidase alpha): biochemical pActivity 4.45
- HPGD (15-hydroxyprostaglandin dehydrogenase): biochemical pActivity 5.6
- SMN1 (survival of motor neuron 1, telomeric): biochemical pActivity 5.4
- ALDH1A1 (aldehyde dehydrogenase 1 family member A1): biochemical pActivity 5.55
- GAA (alpha glucosidase): biochemical pActivity 4.5
- KDM4E (lysine demethylase 4E): biochemical pActivity 4.6

Compound: PD225599
